Set: sult1e1
Organism: Homo sapiens
Source: Harmonizome dataset GeneRIF Biological Term Annotations
Set type: biological term
Association: gene-biological term associations from literature-supported statements describing functions of genes
Measurement: association by literature curation
sulfotransferase family 1E, estrogen-preferring, member 1. Sulfotransferase enzymes catalyze the sulfate conjugation of many hormones, neurotransmitters, drugs, and xenobiotic compounds. These cytosolic enzymes are different in their tissue distributions and substrate specificities. The gene structure (number and length of exons) is similar among family members. This gene encodes a protein that transfers a sulfo moiety to and from estrone, which may control levels of estrogen receptors. [provided by RefSeq, Jul 2008] (NCBI Entrez Gene Database, 6783)

Genes (10):
- AHR (aryl hydrocarbon receptor)
- CYP1A1 (cytochrome P450 family 1 subfamily A member 1)
- GH1 (growth hormone 1)
- IGF1 (insulin like growth factor 1)
- PAPSS1 (3'-phosphoadenosine 5'-phosphosulfate synthase 1)
- STAT5B (signal transducer and activator of transcription 5B)
- SULT1A1 (sulfotransferase family 1A member 1)
- SULT1A3 (sulfotransferase family 1A member 3)
- SULT1B1 (sulfotransferase family 1B member 1)
- SULT1E1 (sulfotransferase family 1E member 1)
